GO term: methionyl-tRNA aminoacylation
Species: Arabidopsis thaliana
Database: Gene Ontology annotations
Description: The process of coupling methionine to methionyl-tRNA, catalyzed by methionyl-tRNA synthetase. The methionyl-tRNA synthetase is a class-I synthetase. The activated amino acid is transferred to the 2'-OH group of a methionine-accetping tRNA. The 2'-O-aminoacyl-tRNA will ultimately migrate to the 3' position via transesterification.
Identifier: GO:0006431
Parent terms: is a tRNA aminoacylation for protein translation
Aspect: biological process
Evidence codes: IBA biological aspect of ancestor; IEA electronic annotation

Genes annotated directly (2):
- OVA1 (methionyl-tRNA synthetase / methionine-tRNA ligase / MetRS (cpMetRS)): involved in, IEA; IBA
- AT4G13780 (methionine-tRNA ligase, putative / methionyl-tRNA synthetase, putative / MetRS): involved in, IEA; IBA
